GO term: positive regulation of response to endoplasmic reticulum stress
Species: Sus scrofa
Database: Gene Ontology annotations
Description: Any process that activates or increases the frequency, rate or extent of response to endoplasmic reticulum stress.
Identifier: GO:1905898
Synonyms: positive regulation of cellular response to endoplasmic reticulum stress; positive regulation of ER stress response; positive regulation of response to ER stress; up regulation of cellular response to endoplasmic reticulum stress; up regulation of ER stress response; up regulation of response to endoplasmic reticulum stress
Parent terms: is a positive regulation of cellular process; is a positive regulation of response to stimulus; is a regulation of response to endoplasmic reticulum stress
Regulates: positively regulates response to endoplasmic reticulum stress
Child terms with annotated genes: positive regulation of endoplasmic reticulum unfolded protein response (5); positive regulation of endoplasmic reticulum stress-induced intrinsic apoptotic signaling pathway (3); positive regulation of ERAD pathway (13)
Aspect: biological process
Evidence codes: IEA electronic annotation

Genes annotated directly (1):
- SHISA5 (shisa family member 5): involved in, IEA

Further genes annotated to more specific terms (19):
ATF6 ATXN3 BAG6 BCAP31 BOK ERN1 HERPUD1 LIMK2 NCK1 PIK3R1 RNF183 RNFT1 RNFT2 STUB1 TMEM259 TMX1 UBQLN1 UBQLN2 USP13
